GOBP_RETINA_MORPHOGENESIS_IN_CAMERA_TYPE_EYE
Mus musculus, MSigDB 2026.2.Mm, GO biological process

retina morphogenesis in camera-type eye

Exact source: GO:0060042

Members (86):
Trpm1, Rom1, Bhlhe23, Grk1, Prdm1, Mir182, Prom1, Cabp4, Gnat1, Sox8, Hipk2, Samd11, Naglu, Sdk2, Lrp5, Large1, Alms1, Rho, Ikzf1, Thy1, Mir124a-1, Lhx1, Casz1, Fat3, Dscam,
Sox2, Rorb, Ccdc66, Rs1, Mir96, Cfh, Tspan12, Nectin3, Mir183, Ihh, Hcn1, Slc1a1, Crb1, Cdon, Ptprm, Mfsd2a, Prox2, Megf11, Tfap2b, Hipk1, Lrp6, Rbp4, Rp1, Crb2, Slc4a7,
Rpgr, Mir124a-2, Sdk1, Bbs4, Mllt11, Ntrk2, Samd7, Bhlhe22, Calb1, Atp8a2, Man2a1, Sox9, Pde6c, Cnga3, Rpe65, Ahi1, Ndp, Zhx2, Gnat2, Ttc8, Impg2, Dll1, Irx5, Nrl, Fjx1,
Ptn, Rdh13, Vsx2, Dio3, Prox1, Vsx1, Irx6, Bbs10, Ptf1a, Foxn4, Arl6
